Organism: Mus musculus
Source: Enrichr library WikiPathways 2016
Set type: genes taking part in a curated pathway
Resource: http://www.wikipathways.org/index.php/Download_Pathways

Genes (56):
H2ac7, H2ax, H2az1, HLA-A, HLA-G, Ifng, Psma1, Psma2, Psma3, Psma4, Psma5, Psma6, Psma7, Psmb1, Psmb10, Psmb2, Psmb3, Psmb4, Psmb5, Psmb6, Psmb7, Psmb8, Psmb9, Psmc1, Psmc2,
Psmc3, Psmc4, Psmc5, Psmc6, Psmd1, Psmd10, Psmd11, Psmd12, Psmd13, Psmd2, Psmd3, Psmd4, Psmd5, Psmd6, Psmd7, Psmd8, Psmd9, Psme1, Psme2, Psme3, Rpn1, Rpn2, Uba1, Uba7, Ubc,
Ube2a, Ube2b, Ube2d1, Ube2d2a, Uchl1, Uchl3

Gene set: Proteasome Degradation Mus musculus WP519
